microRNA set: SEPT10
Species: Homo sapiens
Database: miEAA, NPInter mature

microRNAs (27):
hsa-miR-140-3p, hsa-miR-1265, hsa-miR-21-3p, hsa-miR-891b, hsa-miR-3148, hsa-miR-518c-3p, hsa-miR-876-3p, hsa-miR-197-3p, hsa-miR-3145-3p, hsa-miR-100-5p, hsa-miR-132-3p, hsa-miR-3126-3p, hsa-miR-4307, hsa-miR-105-3p, hsa-miR-33a-3p, hsa-miR-512-3p, hsa-miR-633, hsa-miR-590-3p, hsa-miR-3157-5p, hsa-miR-302a-3p, hsa-miR-188-3p, hsa-miR-205-3p, hsa-miR-432-3p, hsa-miR-212-3p, hsa-miR-3146,
hsa-miR-3167, hsa-miR-30d-3p
